Organism: Homo sapiens
Source: Rat Genome Database Pathway Ontology annotations
Evidence codes: IDA direct assay; TAS traceable author statement

Genes annotated directly (4):
- NOTCH3 (notch receptor 3): IDA PMID:9388399
- NOTCH1 (notch receptor 1): IDA PMID:15472075
- DLL3 (delta like canonical Notch ligand 3): TAS PMID:12141422
- JAG1 (jagged canonical Notch ligand 1): TAS PMID:15057910

Pathway: altered Notch signaling pathway involving the main players
An altered Notch signaling pathway due to mutation(s) in the main players. They include receptor(s), ligand(s), and members of the CSL complex.
Identifier: PW:0000340
Parent terms: is a altered Notch signaling pathway
